Organism: Homo sapiens
Source: ChEA3 tissue library, breast
Content: genes co-expressed with the factor in samples of this tissue

Co-expressed genes (300):
NAT8B, NT5M, NPPA, GLYATL1P1, TREML1, SCGB1C1, LY6G6F, GFI1B, GSTA6P, RP11-1180F24.1, PPBP, ANKRD55, CLEC1B, EFHC2, PPBPP2, RP11-578F21.9, RP11-142C4.5, ALOX12, BEND2, MORC1, TM6SF1, ACRBP, ARMC3, CMTM5, CFAP161,
PTP4A2P2, CXCR2P1, SH3BGRL2, RRM2P3, ANKDD1B, FAM81B, DAPP1, GLYATL1P2, PF4, SCGB1C2, SLFN14, LY6G6D, RGS18, MPIG6B, SPX, AC007906.1, CMTM2, P2RY12, RGS6, AL078584.1, TNFSF4, GP1BA, LIMS1, SNCA, ZMYND12,
RP3-370M22.8, GRAP2, TRPC2, RP5-1055C14.6, CABP5, DAMA-236L13.19, PGBD4P1, TRBV28, DDX11L2, ENKUR, ACCSL, PXT1, HBQ1, GNG8, PTCRA, NCBP2L, MLH3, TRIM40, GUCY1B1, MARCHF2, BIN2, SELP, P2RX1, BANK1, SUCNR1,
VN1R110P, PF4V1, CCDC175, PIP4P2, MPP1, XXBAC-BPG32J3.20, NFE2, ASS1P1, GATA1, AC006116.27, GCSAML, DDX11L9, DNM3, HEMGN, GP5, TAL1, HACD4, RNF212B, XK, RGS10, MPL, F13A1, ZNF271P, WHAMMP2, MTRNR2L7,
SNAP23, TLK1, E2F6P4, GNG11, DDX11L10, FKBP1B, CAVIN2, MFSD2B, MAP3K7CL, RAB37, TUBB1, TRBV7-5, MMRN1, PTGS1, CPNE5, AC093616.4, GP6, NRGN, LY6G6E, SMIM5, CETP, AQP10, RAB33A, PLEKHA8P1, PIP4K2A,
NT5C3A, GP9, LYPLAL1, PKHD1L1, KIF28P, MCEMP1, RP11-142C4.4, CCT6A2P, LSMEM1, RP11-578C11.2, GNAZ, ICAM2, TSPAN33, ELOVL7, CTD-3214H19.16, GGTA1P, TRIM58, MEIS1, LGALSL, TMEM140, CARD16, RP11-798K23.5, ZNF438, HGD, SCFD2,
SAXO6, SMPD4P1, CCT6A3P, VSIG2, SPANXN4, PDE6H, OR2B6, ITGB3, C11orf21, FO538757.2, CGRRF1, OR2B2, OST4, RSPH14, RP11-719K4.7, NIPSNAP3B, FAM30B, FERMT3, LIMS3, MFAP3L, RUFY1, EGF, MTFR1L, RP11-550F7.1, SLC9A9,
AGBL5, PRKCQ, TBXAS1, H1-6, TLR5, HEXIM2, MED12L, TRBV5-4, PARVB, FRMD3, CATSPER1, NCOA4, TRAPPC3L, EFCAB13, MAX, NEXN, KIF2A, TZMP1, ERLN, PRR29, RPL23AP49, FAM30C, CDH20, NT5C3AP1, LIPC,
SMOX, MYCT1, DYNLT5, ARHGAP6, THEM5, PPP1R2P1, H2AC6, SNRPN, BTK, HTR2A, H2BC16P, RPL37AP1, TSPAN2, TP53TG3D, CLEC12A, INKA1, BBOF1, DRC7, PRUNE1, FAXDC2, PTPN18, PADI4, FTH1P11, PLEK, NPL,
RARRES2P4, OR6R1P, AC006116.22, FCER1G, SLC35D3, H3P16, CNST, PVALB, ARL15, GPR55, TMSB4Y, PSTPIP2, CTD-3092A11.3, RARRES2P1, LPAR5, CCL5, SKAP2, GPSM3, TMEM185A, AP000580.1, CD226, DMTN, GAS2, PLA2G12A, PTGES3L-AARSD1,
RSU1, MFNG, TBPL1, CETN4P, SWI5, CKLF-CMTM1, VEPH1, METTL21EP, ATL1, LAMP5, STMP1, CRBN, TTC33, GMPR, TRIM10, DCLRE1A, AF146191.1, ARHGAP18, NIFKP3, RD3L, TPT1P4, DDX11L1, P2RY1, RP3-399J4.1, OR2R1P,
DOK2, CTD-3092A11.1, PGRMC1, AKAP19, FTH1P20, PKD1L3, RP11-413E6.11, CD244, ADGRE1, WHAMMP3, RP13-512J5.1, BMP6, ENPP7P10, OR2W3, RP11-632K20.2, FYB1, MAPRE2, LOC100421166, LEPROT, H3C10, PRIMPOL, RP11-206L10.8, RAB4A, B2M, ZNF542P

Transcription factor: ZGLP1 (zinc finger GATA like protein 1)
